Organism: Homo sapiens
Source: DSigDB
Evidence: approved drug, ChEMBL activity

Targets (1):
- MAPT (microtubule associated protein tau): Potency 10000.0 nM

Compound: DANTROLENE SODIUM
